Organism: Xenopus laevis
Source: Gene Ontology annotations
Aspect: biological process
Evidence codes: ISS sequence or structural similarity

Genes annotated directly (1):
- pex2.L (peroxisomal biogenesis factor 2 L homeolog): acts upstream of or within, ISS

Further genes annotated to more specific terms (11):
eif2s1.S, rragc.S, rragd.L, rnf152.L, eif2ak4.L, impact.L, kics2.L, nprl3.L, rnf152.S, rragd.S, samtor.S

GO term: response to amino acid starvation
Any process that results in a change in state or activity of a cell or an organism (in terms of movement, secretion, enzyme production, gene expression, etc.) as a result of deprivation of amino acids.
Identifier: GO:1990928
Parent terms: is a response to starvation
Child terms with annotated genes: cellular response to amino acid starvation (11)
